CBX8 (chromobox 8) (part 1 of 2)
Homo sapiens, GTRD 20.06

Method: at least one ChIP-seq meta-cluster of the factor in the promoter, -1000 to +100 bp from the transcription start site

Bound genes (4805):
A2M A2M-AS1 A2MP1 ABCA17P ABCA3 ABCA4 ABCB1 ABCC11 ABCC12 ABCC2 ABCC5 ABCC9 ABCD3 ABCG1 ABHD12B ABHD17C ABHD3 ABI3BP ABL2 ABLIM1 ABR ABT1 AC002456.1 AC002511.1 AC004080.1
AC004160.1 AC004223.2 AC004522.3 AC004656.1 AC004801.3 AC004975.2 AC005100.1 AC005332.7 AC005393.1 AC005486.1 AC005562.1 AC005597.1 AC005614.1 AC005618.3 AC005692.2 AC005899.5 AC005899.7 AC005972.1 AC005972.3 AC006148.1 AC006213.2 AC006288.1 AC006450.2 AC006511.4 AC006547.2
AC006581.1 AC007326.2 AC007610.2 AC007663.3 AC007881.3 AC007938.1 AC007953.1 AC007991.2 AC008063.2 AC008440.3 AC008494.3 AC008525.2 AC008592.2 AC008632.1 AC008687.3 AC008738.3 AC008763.1 AC008808.1 AC008808.2 AC008875.1 AC008940.1 AC009108.3 AC009119.2 AC009139.2 AC009163.1
AC009166.1 AC009336.2 AC009487.1 AC009487.3 AC009509.4 AC009531.1 AC009852.1 AC010132.4 AC010401.2 AC010424.3 AC010463.2 AC010542.4 AC010745.3 AC010745.4 AC010997.2 AC011374.1 AC011410.1 AC011509.1 AC011700.1 AC012065.1 AC012150.1 AC012368.1 AC012560.1 AC012574.1 AC012615.5
AC013391.2 AC013553.3 AC015849.2 AC015967.1 AC016257.1 AC016722.3 AC016738.1 AC016751.2 AC016813.1 AC016831.1 AC016877.3 AC018358.1 AC018730.1 AC019197.1 AC020980.1 AC021491.3 AC021594.1 AC022182.1 AC022364.1 AC022730.3 AC022784.6 AC023302.1 AC023825.2 AC023830.2 AC024084.1
AC025265.2 AC025754.1 AC026316.2 AC026469.1 AC026583.1 AC026688.2 AC026992.1 AC027031.1 AC027031.2 AC027271.1 AC027449.1 AC036222.2 AC044802.2 AC060234.3 AC061975.1 AC064853.1 AC068025.2 AC068389.2 AC068790.5 AC068790.7 AC069120.1 AC069213.1 AC069444.1 AC073257.2 AC073283.2
AC073316.2 AC073842.1 AC074011.1 AC074286.1 AC074389.3 AC079054.1 AC079226.1 AC079313.2 AC079336.1 AC079362.1 AC079447.1 AC079466.2 AC079790.1 AC083841.3 AC084030.1 AC084082.1 AC084262.1 AC084864.1 AC084876.1 AC084879.2 AC087276.1 AC087521.1 AC090340.1 AC090527.3 AC090907.1
AC091027.2 AC091044.1 AC091045.1 AC091059.1 AC091588.1 AC092111.2 AC092134.1 AC092142.2 AC092171.4 AC092327.2 AC092376.1 AC092675.1 AC092687.3 AC092802.3 AC093702.1 AC093833.1 AC096543.2 AC096736.1 AC097103.1 AC097358.2 AC098934.4 AC099063.1 AC099786.1 AC100791.2 AC100791.3
AC103409.1 AC103702.1 AC103740.2 AC104066.3 AC104472.1 AC104794.2 AC104985.1 AC104996.1 AC105389.1 AC106795.5 AC106858.1 AC113194.1 AC114776.1 AC116337.3 AC116351.2 AC116667.1 AC118658.1 AC118754.2 AC118755.2 AC125603.1 AC127029.2 AC129492.2 AC131212.1 AC131254.2 AC135012.1
AC138028.4 AC139100.1 AC142472.1 AC144450.1 AC233702.5 AC243773.1 AC244021.2 AC245100.6 AC245164.1 AC245187.2 AC254633.1 ACACB ACADL ACADS ACAN ACOT12 ACOXL ACP3 ACP6 ACP7 ACSBG1 ACSS1 ACTN2 ACTR3C ACVR1B
ACY1 ADA ADAD2-AS1 ADAM22 ADAM23 ADAMTS12 ADAMTS19 ADAMTS2 ADAMTS7P3 ADAMTS7P4 ADAP2 ADARB2 ADCK2 ADCK5 ADCY6 ADCY9 ADCYAP1 ADD2 ADGRB2 ADGRB3 ADGRD1 ADGRE3 ADGRE5 ADGRF3 ADGRG1
ADGRL3 ADGRV1 ADHFE1 ADK ADM ADRA1A AF001548.1 AF064860.1 AF064860.2 AFAP1 AFAP1L1 AFG2A AFG3L1P AGA AGAP2 AGFG2 AGGF1 AGPAT1 AGPAT3 AGPAT5 AGPS-DT AGR2 AGRN AHCYL2 AIDAP2
AIP AIRE AIRIM AK1 AK2P1 AKAP1 AKAP12 AKAP5 AKAP7 AKNAD1 AKT2 AKT3 AL008723.1 AL024474.2 AL031432.3 AL031598.1 AL031768.1 AL049612.1 AL049829.2 AL049874.3 AL078604.2 AL080251.1 AL096677.2 AL110292.1 AL117378.2
AL118558.3 AL132655.3 AL132712.1 AL133492.1 AL133520.1 AL136964.1 AL137003.2 AL137026.1 AL137784.2 AL139099.1 AL157882.1 AL157904.1 AL157938.2 AL158211.1 AL160262.1 AL160286.3 AL160411.1 AL161725.2 AL162595.2 AL353622.2 AL353743.2 AL353801.3 AL354696.1 AL354707.1 AL354760.1
AL354861.2 AL354861.3 AL354892.2 AL355297.3 AL355497.2 AL355526.1 AL356441.1 AL356489.1 AL356740.1 AL356859.1 AL356966.1 AL357054.3 AL358393.1 AL358876.2 AL359232.1 AL359317.1 AL359706.1 AL359764.1 AL359962.2 AL360012.1 AL360268.1 AL360270.3 AL365436.2 AL390294.1 AL391262.1
AL391422.3 AL391863.1 AL442067.2 AL445471.2 AL445531.1 AL445645.1 AL450263.1 AL450344.3 AL512310.9 AL512488.1 AL513314.1 AL513327.1 AL513477.2 AL513542.1 AL583810.3 AL589739.1 AL589923.1 AL591167.1 AL591178.1 AL592494.1 AL592494.2 AL606491.1 AL606970.1 AL606970.2 AL645939.4
AL669970.3 AL731555.1 AL928921.1 ALDH1A2 ALDH3A2 ALDH3B2 ALDH5A1 ALDH7A1 ALKBH7 ALOX5 ALOX5AP ALPL AMBRA1 AMFR AMPD1 AMPD3 AMY2B ANGPTL1 ANGPTL2 ANK2 ANK3 ANKDD1A ANKFY1 ANKRA2 ANKRD11
ANKRD19P ANKRD24 ANKRD28 ANKRD29 ANKRD31 ANKRD34C-AS1 ANKRD42 ANKRD45 ANKRD49 ANKRD50 ANKRD53 ANKRD54 ANKRD6 ANKRD60 ANKRD62P1 ANKRD7 ANKS1B ANKUB1 ANO1 ANPEP ANXA13 ANXA2 ANXA3 ANXA4 AOPEP
AOX2P AP000265.1 AP000282.1 AP000345.2 AP000355.1 AP000439.3 AP000547.3 AP000697.1 AP000894.3 AP000915.1 AP001007.2 AP001172.1 AP001189.4 AP001198.2 AP001412.1 AP001610.3 AP001626.1 AP001922.2 AP001922.6 AP002478.2 AP003306.1 AP004609.1 AP005131.6 AP005329.2 AP005329.3
AP006219.1 AP006547.1 AP007216.2 AP1M2 AP2S1 AP3B1 AP3M1 AP3S2 APC APEX1 APH1A APOH APRT AQP4-AS1 AQP5-AS1 AR ARAP1 ARAP3 ARF3 ARF4 ARF6 ARFGEF3 ARHGAP1 ARHGAP22 ARHGAP25
ARHGAP29 ARHGEF1 ARHGEF16 ARHGEF28 ARHGEF7 ARHGEF7-AS2 ARID1A ARID1B ARID5B ARL8B ARMC2 ARMC8 ARMC9 ARMCX4 ARMH1 ARMH3 ARPC2 ARPP21 ART3 ARVCF ARX ASAP1 ASB14 ASB15 ASCL3
ASF1A ASH2LP3 ASNS ASPA ASRGL1 ASS1 ASS1P3 ASXL3 ATAD2B ATCAY ATF3 ATF4 ATL1 ATOH8 ATP10D ATP11C ATP1A1 ATP1A2 ATP1A3 ATP1A4 ATP1B1 ATP2B2 ATP2B4 ATP2C1 ATP5F1A
ATP5F1B ATP5PB ATP5PO ATP6V0E2 ATP6V0E2-AS1 ATP6V1B1 ATP6V1E1 ATP6V1F ATP6V1G1 ATP6V1G1P2 ATP6V1G2 ATP6V1G2-DDX39B ATP8A2 ATP8B4 ATP8B4-AS1 ATP9A ATXN1 ATXN10 ATXN7L2 AUTS2 AVEN AVPR1B AXL AZIN2 B3GALT5
B3GALT5-AS1 B4GALNT3 B4GALNT4 B9D1 BACE1 BAMBI BARHL1 BARX1 BBIP1P1 BCAR1 BCAR3 BCAS3 BCL11A BCL2 BCL2L13 BCL6 BCO1 BCR BCRP2 BCRP8 BEND6 BEND7 BHLHE41 BHMT BICDL1
BIRC3 BLCAP BLK BLOC1S6 BMAL1 BMERB1 BMP3 BMP6 BMPR1B BNC1 BNIP3L BNIP5 BOK BPI BPIFA1 BPTF BRCA1 BRD8 BRINP3 BRINP3-DT BRMS1L BRPF3 BRSK2 BTBD2 BTBD9
BTF3L4 BTLA BTNL9 BTRC BX322234.2 BX324167.2 BZW2 C10orf105 C12orf74 C12orf75 C13orf42 C14orf119 C14orf39 C16orf46 C16orf89 C17orf47 C19orf12 C1orf105 C1orf141 C1orf185 C1orf198 C1orf21 C1QL1 C1QTNF1 C1QTNF2
C1QTNF9 C1QTNF9B C1R C1S C2 C20orf204 C22orf39 C2CD2L C2CD3 C2orf15 C2orf42 C3orf22 C3orf36 C5 C5orf15 C6orf132 C6orf141 C6orf15 C6orf62 C7 C8orf49 C9orf57 CA13 CA15P1 CA3
CA6 CAAP1 CAB39 CAB39L CABLES1 CABP1 CABP1-DT CABYRP1 CACHD1 CACNA1A CACNA1B-AS2 CACNA1C-IT2 CACNA1D CACNA2D4 CACNB2 CACNB4 CACYBPP3 CALCOCO2 CALD1 CALM1 CAMK4 CAMKV CAMSAP3 CAPN8 CAPRIN2
CARD14 CARMIL2 CARNMT1 CARS1-AS1 CASP6 CASP7 CAST CASTOR1 CASZ1 CATSPERD CATSPERE CAV1 CAVIN3 CBFA2T2 CBFA2T3 CBFB CBR3 CBR3-AS1 CBX2 CBX5 CBX8 CCDC102A CCDC107 CCDC127 CCDC13
CCDC134 CCDC137 CCDC159 CCDC171 CCDC186 CCDC190 CCDC30 CCDC51 CCDC63 CCDC66 CCDC69 CCDC7 CCDC73 CCDC83 CCDC89 CCDC90B CCDC91 CCDC92B CCK CCKAR CCKBR CCN5 CCN6 CCNA1 CCNB1
CCNC CCND1 CCNI2 CCNJL CCNO CCNO-DT CCR3 CCR5 CCR6 CCT6B CCT8L2 CD160 CD163 CD163L1 CD180 CD24 CD300LF CD300LG CD320 CD34 CD40 CD44 CD58 CD63 CD72
CD81 CD81-AS1 CD86 CDC20B CDC25B CDC42BPA CDC42EP2 CDC7 CDCA3 CDCA7 CDCA7L CDH11 CDH13-AS2 CDH23 CDH26 CDH3 CDH5 CDH6 CDK1 CDK13 CDK15 CDK18 CDK2AP2 CDK4 CDK6
CDK6-AS1 CDK9 CDKL2 CDKL5 CDKN2A CDKN2C CECR2 CELF2 CELF3 CELF5 CELSR1 CENPU CEP112 CEP120 CEP350 CEP41 CEP70 CEP85 CEP95 CERCAM CERS5 CES4A CES5A CFAP221 CFAP418
CFAP43 CFAP61 CFAP73 CFAP74 CFAP91 CFAP96 CFAP97 CFAP97D1 CFAP97D2 CFTR CGB7 CGNL1 CHD7 CHD9 CHGA CHGB CHN1 CHN2 CHPF2 CHRD CHRM5 CHRNA1 CHRNA9 CHRNB2 CHST1
CHST10 CHST12 CHST4 CHST5 CHTOP CHUK CIB4 CIBAR1 CIC CIDEC CIDECP1 CIITA CILP CIMIP2C CIMIP7 CIROZ CISTR CKAP4 CKS1B CLCN2 CLDN14-AS1 CLDN25 CLDN5 CLEC16A CLEC4D
CLIP2 CLK2 CLMB CLMN CLN6 CLN8 CLNS1A CLPB CLPS CLRN1 CLSTN1 CLTC CLTCL1 CLUL1 CLVS2 CMC2 CMTM3 CMTM7 CNDP1 CNGB1 CNIH3 CNN2P10 CNNM2 CNOT3 CNOT4
CNR1 CNRIP1 CNTD1 CNTN2 CNTNAP2 COASY COBL COIL COL16A1 COL1A1 COL1A2 COL4A2 COL6A1 COL6A2 COL6A4P1 COL9A1 COLEC12 COMMD10 COMMD2 COMMD4 COMT COPG2 COPRS COPS9 COPZ1
COQ6 COX10-DT COX7A2 COX7B COXFA4L3 CP CPA4 CPA5 CPE CPEB1 CPED1 CPM CPN1 CPSF4L CPT1A CPXM1 CPZ CRABP1 CRACD CRBN CREB5 CREBZF CRELD1 CRIP2 CRIP3
CRISP1 CROCCP2 CROCCP3 CRYBG1 CRYBG3 CRYGN CSE1L CSE1L-DT CSF2RA CSGALNACT1 CSRNP2 CSTF2T CSTF3 CSTF3-DT CSTL1 CTHRC1 CTNNA2 CTNNB1 CTR9 CTSB CTSC CTSE CTSV CTTNBP2 CTTNBP2NL
CTU1 CTXND1 CUBNP1 CUL1 CUX1 CX3CR1 CXCL16 CXCR4 CXXC4 CYB561D2 CYB5B CYB5D1 CYB5R1 CYCSP5 CYFIP2 CYLD-AS1 CYMP CYP19A1 CYP1A1 CYP1B1-AS1 CYP24A1 CYP26B1 CYP27C1 CYP2C23P CYP2E1
CYP2S1 CYRIB CYTIP DAAM1 DAAM2 DAB2IP DACH1 DACT1 DANCR DAP3 DAXX DAZAP1 DAZAP2 DBN1 DBX1 DCAF5 DCAF7 DCDC2 DCLK1 DCPS DDC DDX1 DDX18 DDX19A DDX20
DDX23 DDX3X DDX4 DDX41 DDX43 DEFB124 DEFB126 DENND11 DENND2B DENND3 DENND3-AS1 DENND4A DENND5B DENR DEPDC1B DEPDC5 DEUP1 DGCR2 DGCR6L DGCR8 DGKH DGKI DGKZ DHPS DHRS4L2
DHRS7B DHRS9 DHX58 DIP2C DIPK1A DIPK1C DIXDC1 DKK3 DLC1 DLG2 DLG3 DLGAP1 DLGAP2 DLK1 DLK2 DLL1 DLX1 DLX2 DLX2-DT DLX5 DLX6 DMAP1 DMD DMGDH DMPK
DMRTA2 DMTF1 DMXL1 DNAAF1 DNAAF19 DNAH12 DNAH17 DNAH2 DNAH3 DNAH8 DNAI2 DNAI7 DNAJB12 DNAJB6 DNAJC22 DNAJC25-GNG10 DNAJC5G DNASE1L3 DNM1 DNM1P49 DNM3 DNMT1 DNPEP DOCK7 DOCK7-DT
DOHH DOK4 DOK7 DPAGT1 DPEP1 DPEP2 DPF3 DPP7 DPRXP4 DPT DPY19L2P5 DPY19L4 DPYD DPYS DPYSL2 DPYSL5 DRAM1 DRC11L DRC7 DRGX DRICH1 DROSHA DSCAML1 DSE DSG3
DST DSTYK DTL DTNA DTNB DTNBP1 DUSP12 DUSP15 DUSP19 DUSP26 DUSP6 DUSP7 DUSP8 DXO DYNC1I2 DYNLT2 DYSF DZANK1 DZIP1 E2F5 E2F6 EBF1 EBF4 EBI3 EBNA1BP2
ECE2 ECM1 EDN2 EEF1A1P24 EEF1A1P39 EEF1AKMT2 EEF1DP8 EEPD1 EFCAB14 EFCAB3 EFCAB5 EFEMP1 EFEMP2 EFHD2 EFR3B EFTUD2 EGFLAM EGFLAM-AS2 EGLN1 EGLN3 EHBP1-AS1 EHD1 EHHADH EIF1P4 EIF2AP1
EIF2B4 EIF3J EIF3J-DT EIF3L EIF4A1P4 EIF4A3 EIF4E1B EIF5B ELAPOR1 ELF3 ELF5 ELFN1 ELK4 ELMOD2 ELN ELOA ELOA-AS1 ELOA2 ELOVL2-AS1 ELP6 ELSPBP1 EMBP1 EME1 EMILIN1 EMILIN2
EML1 EML5 EML6 EMP1 EMP2 EMX1 EMX2 EMX2OS EN1 ENC1 ENDOG ENDOV ENG ENGASE ENOSF1 ENPP1 ENSG00000103200 ENSG00000106540 ENSG00000120709 ENSG00000126861 ENSG00000132204 ENSG00000133961 ENSG00000137843 ENSG00000139323 ENSG00000145391
ENSG00000145835 ENSG00000156273 ENSG00000158169 ENSG00000158747 ENSG00000164616 ENSG00000167807 ENSG00000168746 ENSG00000172746 ENSG00000176222 ENSG00000176752 ENSG00000177770 ENSG00000179362 ENSG00000179997 ENSG00000180867 ENSG00000181511 ENSG00000183929 ENSG00000184055 ENSG00000185607 ENSG00000185641 ENSG00000186301 ENSG00000188002 ENSG00000197214 ENSG00000197943 ENSG00000198106 ENSG00000198948
ENSG00000200867 ENSG00000201384 ENSG00000202249 ENSG00000203706 ENSG00000204352 ENSG00000205215 ENSG00000205534 ENSG00000205955 ENSG00000211678 ENSG00000211682 ENSG00000213089 ENSG00000213104 ENSG00000213118 ENSG00000213393 ENSG00000213498 ENSG00000213536 ENSG00000213587 ENSG00000213667 ENSG00000213785 ENSG00000213857 ENSG00000214003 ENSG00000214077 ENSG00000214111 ENSG00000214286 ENSG00000214288
ENSG00000214425 ENSG00000214646 ENSG00000214727 ENSG00000214812 ENSG00000214820 ENSG00000215086 ENSG00000215184 ENSG00000215296 ENSG00000215367 ENSG00000215478 ENSG00000215493 ENSG00000215562 ENSG00000215734 ENSG00000216802 ENSG00000216811 ENSG00000216906 ENSG00000217686 ENSG00000217746 ENSG00000218173 ENSG00000218672 ENSG00000219375 ENSG00000220412 ENSG00000220585 ENSG00000220660 ENSG00000221514
ENSG00000221711 ENSG00000222736 ENSG00000223039 ENSG00000223519 ENSG00000223714 ENSG00000223741 ENSG00000224014 ENSG00000224040 ENSG00000224086 ENSG00000224149 ENSG00000224231 ENSG00000224260 ENSG00000224312 ENSG00000224321 ENSG00000224352 ENSG00000224372 ENSG00000224427 ENSG00000224467 ENSG00000224486 ENSG00000224647 ENSG00000224730 ENSG00000225018 ENSG00000225028 ENSG00000225039 ENSG00000225259
ENSG00000225329 ENSG00000225333 ENSG00000225416 ENSG00000225422 ENSG00000225642 ENSG00000225727 ENSG00000225742 ENSG00000225762 ENSG00000225938 ENSG00000226032 ENSG00000226072 ENSG00000226131 ENSG00000226166 ENSG00000226186 ENSG00000226230 ENSG00000226363 ENSG00000226394 ENSG00000226540 ENSG00000226641 ENSG00000226664 ENSG00000226767 ENSG00000226822 ENSG00000226840 ENSG00000226843 ENSG00000226864
ENSG00000226886 ENSG00000226938 ENSG00000226944 ENSG00000226987 ENSG00000227008 ENSG00000227009 ENSG00000227078 ENSG00000227175 ENSG00000227245 ENSG00000227416 ENSG00000227499 ENSG00000227515 ENSG00000227540 ENSG00000227702 ENSG00000227709 ENSG00000228037 ENSG00000228054 ENSG00000228144 ENSG00000228217 ENSG00000228340 ENSG00000228432 ENSG00000228624 ENSG00000228791 ENSG00000229037 ENSG00000229068
ENSG00000229101 ENSG00000229107 ENSG00000229204 ENSG00000229259 ENSG00000229367 ENSG00000229409 ENSG00000229442 ENSG00000229492 ENSG00000229539 ENSG00000229582 ENSG00000229608 ENSG00000229666 ENSG00000229754 ENSG00000229831 ENSG00000229840 ENSG00000229930 ENSG00000230021 ENSG00000230067 ENSG00000230091 ENSG00000230101 ENSG00000230140 ENSG00000230165 ENSG00000230425 ENSG00000230530 ENSG00000230533
ENSG00000230564 ENSG00000230570 ENSG00000230626 ENSG00000230886 ENSG00000230910 ENSG00000230980 ENSG00000231072 ENSG00000231079 ENSG00000231086 ENSG00000231124 ENSG00000231162 ENSG00000231169 ENSG00000231280 ENSG00000231292 ENSG00000231386 ENSG00000231480 ENSG00000231503 ENSG00000231668 ENSG00000231764 ENSG00000231801 ENSG00000231808 ENSG00000231931 ENSG00000231947 ENSG00000232104 ENSG00000232185
ENSG00000232298 ENSG00000232378 ENSG00000232793 ENSG00000232848 ENSG00000233098 ENSG00000233108 ENSG00000233109 ENSG00000233111 ENSG00000233197 ENSG00000233225 ENSG00000233259 ENSG00000233387 ENSG00000233396 ENSG00000233405 ENSG00000233529 ENSG00000233547 ENSG00000233565 ENSG00000233639 ENSG00000233683 ENSG00000233720 ENSG00000233830 ENSG00000233858 ENSG00000234175 ENSG00000234177 ENSG00000234206
ENSG00000234350 ENSG00000234388 ENSG00000234460 ENSG00000234478 ENSG00000234595 ENSG00000234695 ENSG00000234743 ENSG00000234821 ENSG00000234896 ENSG00000235008 ENSG00000235013 ENSG00000235040 ENSG00000235043 ENSG00000235045 ENSG00000235072 ENSG00000235115 ENSG00000235141 ENSG00000235182 ENSG00000235237 ENSG00000235297 ENSG00000235363 ENSG00000235438 ENSG00000235674 ENSG00000235679 ENSG00000235705
ENSG00000235785 ENSG00000235787 ENSG00000235790 ENSG00000235808 ENSG00000235818 ENSG00000235924 ENSG00000235943 ENSG00000236012 ENSG00000236060 ENSG00000236099 ENSG00000236107 ENSG00000236262 ENSG00000236408 ENSG00000236437 ENSG00000236445 ENSG00000236459 ENSG00000236555 ENSG00000236717 ENSG00000236751 ENSG00000236847 ENSG00000236894 ENSG00000237004 ENSG00000237008 ENSG00000237121 ENSG00000237158
ENSG00000237193 ENSG00000237217 ENSG00000237298 ENSG00000237352 ENSG00000237396 ENSG00000237417 ENSG00000237438 ENSG00000237517 ENSG00000237722 ENSG00000237821 ENSG00000237854 ENSG00000237879 ENSG00000237888 ENSG00000237945 ENSG00000238224 ENSG00000238225 ENSG00000239265 ENSG00000239332 ENSG00000239622 ENSG00000239763 ENSG00000240103 ENSG00000240122 ENSG00000240197 ENSG00000240281 ENSG00000240535
ENSG00000240995 ENSG00000241102 ENSG00000241286 ENSG00000241456 ENSG00000241573 ENSG00000242073 ENSG00000242162 ENSG00000242242 ENSG00000242262 ENSG00000242537 ENSG00000243352 ENSG00000243766 ENSG00000243792 ENSG00000243864 ENSG00000243995 ENSG00000244061 ENSG00000244062 ENSG00000244255 ENSG00000244273 ENSG00000244301 ENSG00000244382 ENSG00000244479 ENSG00000244560 ENSG00000244627 ENSG00000244649
ENSG00000244668 ENSG00000245526 ENSG00000245552 ENSG00000246095 ENSG00000246851 ENSG00000246898 ENSG00000246982 ENSG00000247993 ENSG00000248050 ENSG00000248493 ENSG00000248538 ENSG00000248578 ENSG00000248903 ENSG00000248929 ENSG00000248958 ENSG00000248993 ENSG00000249017 ENSG00000249026 ENSG00000249057 ENSG00000249140 ENSG00000249406 ENSG00000249421 ENSG00000249494 ENSG00000249516 ENSG00000249599
ENSG00000249650 ENSG00000249669 ENSG00000249679 ENSG00000249743 ENSG00000249852 ENSG00000249898 ENSG00000249981 ENSG00000250071 ENSG00000250103 ENSG00000250106 ENSG00000250244 ENSG00000250247 ENSG00000250343 ENSG00000250349 ENSG00000250377 ENSG00000250393 ENSG00000250432 ENSG00000250540 ENSG00000250600 ENSG00000250645 ENSG00000250654 ENSG00000250662 ENSG00000250666 ENSG00000250677 ENSG00000250692
ENSG00000250770 ENSG00000250906 ENSG00000250929 ENSG00000251078 ENSG00000251396 ENSG00000251450 ENSG00000251604 ENSG00000251639 ENSG00000252850 ENSG00000252868 ENSG00000253217 ENSG00000253232 ENSG00000253234 ENSG00000253261 ENSG00000253262 ENSG00000253266 ENSG00000253290 ENSG00000253299 ENSG00000253320 ENSG00000253445 ENSG00000253468 ENSG00000253520 ENSG00000253552 ENSG00000253553 ENSG00000253567
ENSG00000253605 ENSG00000253615 ENSG00000253772 ENSG00000253858 ENSG00000253885 ENSG00000253913 ENSG00000253966 ENSG00000254013 ENSG00000254014 ENSG00000254054 ENSG00000254063 ENSG00000254064 ENSG00000254099 ENSG00000254190 ENSG00000254192 ENSG00000254287 ENSG00000254481 ENSG00000254498 ENSG00000254553 ENSG00000254708 ENSG00000254732 ENSG00000254902 ENSG00000255054 ENSG00000255234 ENSG00000255291
ENSG00000255313 ENSG00000255326 ENSG00000255439 ENSG00000255448 ENSG00000255515 ENSG00000255530 ENSG00000255581 ENSG00000255595 ENSG00000255703 ENSG00000255966 ENSG00000256030 ENSG00000256045 ENSG00000256167 ENSG00000256377 ENSG00000256518 ENSG00000256594 ENSG00000256646 ENSG00000256721 ENSG00000256913 ENSG00000257012 ENSG00000257119 ENSG00000257126 ENSG00000257155 ENSG00000257157 ENSG00000257389
ENSG00000257582 ENSG00000257820 ENSG00000257852 ENSG00000257885 ENSG00000258086 ENSG00000258120 ENSG00000258193 ENSG00000258197 ENSG00000258376 ENSG00000258539 ENSG00000258569 ENSG00000258592 ENSG00000258658 ENSG00000258711 ENSG00000258728 ENSG00000258826 ENSG00000258930 ENSG00000259032 ENSG00000259054 ENSG00000259059 ENSG00000259064 ENSG00000259180 ENSG00000259280 ENSG00000259285 ENSG00000259340
ENSG00000259342 ENSG00000259348 ENSG00000259354 ENSG00000259370 ENSG00000259372 ENSG00000259464 ENSG00000259474 ENSG00000259493 ENSG00000259577 ENSG00000259580 ENSG00000259720 ENSG00000259799 ENSG00000260014 ENSG00000260018 ENSG00000260170 ENSG00000260317 ENSG00000260455 ENSG00000260549 ENSG00000260565 ENSG00000260584 ENSG00000260602 ENSG00000260641 ENSG00000260828 ENSG00000261067 ENSG00000261151
ENSG00000261259 ENSG00000261356 ENSG00000261375 ENSG00000261437 ENSG00000261439 ENSG00000261458 ENSG00000261617 ENSG00000261727 ENSG00000261804 ENSG00000261831 ENSG00000261882 ENSG00000262001 ENSG00000262048 ENSG00000262067 ENSG00000262097 ENSG00000262271 ENSG00000262519 ENSG00000262636 ENSG00000262953 ENSG00000263154 ENSG00000263682 ENSG00000263781 ENSG00000263887 ENSG00000263963 ENSG00000264031
ENSG00000264164 ENSG00000264179 ENSG00000264920 ENSG00000265099 ENSG00000265179 ENSG00000265758 ENSG00000265815 ENSG00000265863 ENSG00000265883 ENSG00000266117 ENSG00000266306 ENSG00000266373 ENSG00000266995 ENSG00000267116 ENSG00000267140 ENSG00000267239 ENSG00000267245 ENSG00000267332 ENSG00000267384 ENSG00000267396 ENSG00000267409 ENSG00000267456 ENSG00000267550 ENSG00000267604 ENSG00000267642
ENSG00000267676 ENSG00000268034 ENSG00000268186 ENSG00000268222 ENSG00000268282 ENSG00000268505 ENSG00000268804 ENSG00000269035 ENSG00000269800 ENSG00000270296 ENSG00000270458 ENSG00000270513 ENSG00000270604 ENSG00000270688 ENSG00000270764 ENSG00000270850 ENSG00000270889 ENSG00000270897 ENSG00000271173 ENSG00000271180 ENSG00000271222 ENSG00000271250 ENSG00000271269 ENSG00000271355 ENSG00000271418
ENSG00000271443 ENSG00000271495 ENSG00000271498 ENSG00000271581 ENSG00000271611 ENSG00000271629 ENSG00000271664 ENSG00000271727 ENSG00000271853 ENSG00000271874 ENSG00000271918 ENSG00000271938 ENSG00000271985 ENSG00000272146 ENSG00000272170 ENSG00000272259 ENSG00000272384 ENSG00000272476 ENSG00000272619 ENSG00000272801 ENSG00000272822 ENSG00000273046 ENSG00000273129 ENSG00000273341 ENSG00000273356
ENSG00000273433 ENSG00000273623 ENSG00000273634 ENSG00000273677 ENSG00000273750 ENSG00000273908 ENSG00000274225 ENSG00000274396 ENSG00000274709 ENSG00000274864 ENSG00000275011 ENSG00000275038 ENSG00000275540 ENSG00000275592 ENSG00000275645 ENSG00000275908 ENSG00000276015 ENSG00000276067 ENSG00000276413 ENSG00000276418 ENSG00000276530 ENSG00000276758 ENSG00000276859 ENSG00000277108 ENSG00000277119
ENSG00000277397 ENSG00000277427 ENSG00000277469 ENSG00000277513 ENSG00000277542 ENSG00000277694 ENSG00000277757 ENSG00000277764 ENSG00000277782 ENSG00000277916 ENSG00000277966 ENSG00000277994 ENSG00000278020 ENSG00000278026 ENSG00000278045 ENSG00000278083 ENSG00000278441 ENSG00000278580 ENSG00000278587 ENSG00000278708 ENSG00000278830 ENSG00000278893 ENSG00000278898 ENSG00000278905 ENSG00000278914
ENSG00000278966 ENSG00000279035 ENSG00000279036 ENSG00000279065 ENSG00000279114 ENSG00000279137 ENSG00000279142 ENSG00000279259 ENSG00000279282 ENSG00000279348 ENSG00000279352 ENSG00000279359 ENSG00000279427 ENSG00000279450 ENSG00000279625 ENSG00000279694 ENSG00000279713 ENSG00000279813 ENSG00000279840 ENSG00000279853 ENSG00000279859 ENSG00000279883 ENSG00000279929 ENSG00000279942 ENSG00000279951
ENSG00000280014 ENSG00000280032 ENSG00000280086 ENSG00000280092 ENSG00000280149 ENSG00000280156 ENSG00000280161 ENSG00000280194 ENSG00000280265 ENSG00000280266 ENSG00000280318 ENSG00000280321 ENSG00000280401 ENSG00000280406 ENSG00000280414 ENSG00000280423 ENSG00000280778 ENSG00000280852 ENSG00000281162 ENSG00000281571 ENSG00000281641 ENSG00000281880 ENSG00000282527 ENSG00000282996 ENSG00000283101
